# potassium ion leak channel activity

Organism: Drosophila melanogaster
Source: Gene Ontology annotations
Aspect: molecular function
Evidence codes: IBA biological aspect of ancestor; IDA direct assay

Enables the transport of a potassium ion across a membrane via a narrow pore channel that is open even in an unstimulated or 'resting' state.

Genes annotated directly (1):
- Ork1 (Open rectifier K[+] channel 1): enables, IDA PMID:19564427; IBA

Genes annotated directly: enables, IBA (10):
- CG10864 (uncharacterized protein)
- CG1688 (uncharacterized protein)
- CG34396 (uncharacterized protein)
- CG42340 (uncharacterized protein)
- CG42594 (uncharacterized protein)
- CG43155 (uncharacterized protein)
- galene (galene)
- sand (sandman)
- Task6 (TWIK-related acid-sensitive K[+] channel 6)
- Task7 (TWIK-related acid-sensitive K[+] channel 7)

Identifier: GO:0022841
Parent terms: is a potassium channel activity; is a leak channel activity
